Outer dynein arm
Homo sapiens, Enrichr library Jensen COMPARTMENTS

Set type: proteins located in a subcellular compartment
Resource: http://compartments.jensenlab.org/

Genes (73):
- DNAH7 (dynein axonemal heavy chain 7)
- LDB3 (LIM domain binding 3)
- DSCC1 (DNA replication and sister chromatid cohesion 1)
- DNAAF19 (dynein axonemal assembly factor 19)
- PIH1D1 (PIH1 domain containing 1)
- RPGR (retinitis pigmentosa GTPase regulator)
- CCL26 (C-C motif chemokine ligand 26)
- DNAH11 (dynein axonemal heavy chain 11)
- TTL (tubulin tyrosine ligase)
- PAFAH1B1 (platelet activating factor acetylhydrolase 1b regulatory subunit 1)
- PCAT4 (prostate cancer associated transcript 4)
- PRICKLE1 (prickle planar cell polarity protein 1)
- DNAH12 (dynein axonemal heavy chain 12)
- ODAD3 (outer dynein arm docking complex subunit 3)
- DNAAF2 (dynein axonemal assembly factor 2)
- CALM1 (calmodulin 1)
- CSN3 (casein kappa)
- DNAAF1 (dynein axonemal assembly factor 1)
- DNAH9 (dynein axonemal heavy chain 9)
- DRC2 (dynein regulatory complex subunit 2)
- NME7 (NME/NM23 family member 7)
- CA2 (carbonic anhydrase 2)
- DNAAF6 (dynein axonemal assembly factor 6)
- KCNN3 (potassium calcium-activated channel subfamily N member 3)
- RSPH4A (radial spoke head component 4A)
- SERPINE2 (serpin family E member 2)
- LRRC56 (leucine rich repeat containing 56)
- GSDME (gasdermin E)
- CDKN1C (cyclin dependent kinase inhibitor 1C)
- CALM3 (calmodulin 3)
- DNAH1 (dynein axonemal heavy chain 1)
- DNAAF5 (dynein axonemal assembly factor 5)
- IFT46 (intraflagellar transport 46)
- NODAL (nodal growth differentiation factor)
- DYNLT2 (dynein light chain Tctex-type 2)
- CCNO (cyclin O)
- DDX17 (DEAD-box helicase 17)
- DYNLT1 (dynein light chain Tctex-type 1)
- CFAP100 (cilia and flagella associated protein 100)
- CCDC63 (coiled-coil domain containing 63)
- UBR5 (ubiquitin protein ligase E3 component n-recognin 5)
- PHF12 (PHD finger protein 12)
- SPAG17 (sperm associated antigen 17)
- PITX2 (paired like homeodomain 2)
- DYNC1I2 (dynein cytoplasmic 1 intermediate chain 2)
- PROP1 (PROP paired-like homeobox 1)
- DNAI1 (dynein axonemal intermediate chain 1)
- ODAD1 (outer dynein arm docking complex subunit 1)
- CCDC39 (coiled-coil domain 39 molecular ruler complex subunit)
- MUC5B (mucin 5B, oligomeric mucus/gel-forming)
- DNAH5 (dynein axonemal heavy chain 5)
- ZMYND10 (zinc finger MYND-type containing 10)
- TTLL6 (tubulin tyrosine ligase like 6)
- CCDC40 (coiled-coil domain 40 molecular ruler complex subunit)
- DNAAF11 (dynein axonemal assembly factor 11)
- DGAT2L6 (diacylglycerol O-acyltransferase 2 like 6)
- SPAG16 (sperm associated antigen 16)
- DNAAF3 (dynein axonemal assembly factor 3)
- RHNO1 (RAD9-HUS1-RAD1 interacting nuclear orphan 1)
- ODAD2 (outer dynein arm docking complex subunit 2)
- SRRM1 (serine and arginine repetitive matrix 1)
- MGAM (maltase-glucoamylase)
- NUDC (nuclear distribution C, dynein complex regulator)
- CALM2 (calmodulin 2)
- SPAG6 (sperm associated antigen 6)
- DRC4 (dynein regulatory complex subunit 4)
- CMPK2 (cytidine/uridine monophosphate kinase 2)
- DYNC2H1 (dynein cytoplasmic 2 heavy chain 1)
- KIF3A (kinesin family member 3A)
- DAW1 (dynein assembly factor with WD repeats 1)
- MYO7A (myosin VIIA)
- DNAAF4 (dynein axonemal assembly factor 4)
- DNAI2 (dynein axonemal intermediate chain 2)
